Organism: Homo sapiens
Source: DSigDB
Evidence: kinase inhibitor profiling, Roche panel

Targets (16):
- CDC7 (cell division cycle 7): Ki 5.01187 nM
- CDK2 (cyclin dependent kinase 2): Ki 1.25893 nM
- CDK7 (cyclin dependent kinase 7): Ki 6.30957 nM
- CDK9 (cyclin dependent kinase 9): Ki 2.51189 nM
- CLK2 (CDC like kinase 2): Ki 10.0 nM
- DAPK3 (death associated protein kinase 3): Ki 5.01187 nM
- DYRK1A (dual specificity tyrosine phosphorylation regulated kinase 1A): Ki 10.0 nM
- GSK3A (glycogen synthase kinase 3 alpha): Ki 7.94328 nM
- GSK3B (glycogen synthase kinase 3 beta): Ki 7.94328 nM
- JAK2 (Janus kinase 2): Ki 6.30957 nM
- MAP4K2 (mitogen-activated protein kinase kinase kinase kinase 2): Ki 3.16228 nM
- MELK (maternal embryonic leucine zipper kinase): Ki 1.25893 nM
- PAK4 (p21 (RAC1) activated kinase 4): Ki 10.0 nM
- PRKD3 (protein kinase D3): Ki 7.94328 nM
- STK17A (serine/threonine kinase 17a): Ki 3.16228 nM
- STK3 (serine/threonine kinase 3): Ki 3.98107 nM

Compound: Kinome_1242
